Organism: Saccharomyces cerevisiae S288C
Source: Saccharomyces Genome Database phenotype annotations

Genes whose perturbation gives this phenotype (4):
- CYS3 (cystathionine gamma-lyase CYS3): null, classical genetics PMID:8366024
- CYS4 (cystathionine beta-synthase CYS4): null, classical genetics PMID:8366024
- HEM1 (5-aminolevulinate synthase): null, classical genetics PMID:11051561
- HEM2 (porphobilinogen synthase HEM2): null, classical genetics PMID:11051561

Phenotype: auxotrophy (cysteine)
Parent terms: is a auxotrophy
